# Rab GDP-dissociation inhibitor activity

Organism: Arabidopsis thaliana
Source: Gene Ontology annotations
Aspect: molecular function
Evidence codes: IBA biological aspect of ancestor; IEA electronic annotation; IGI genetic interaction

Prevents the dissociation of GDP from the small GTPase Rab, thereby preventing GTP from binding.

Genes annotated directly (3):
- GDI (GDP dissociation inhibitor family protein / Rab GTPase activator family protein): enables, IEA; IBA
- GDI1 (guanosine nucleotide diphosphate dissociation inhibitor 1): enables, IEA; IBA
- GDI2 (RAB GDP dissociation inhibitor 2): enables, IGI with UniProtKB:P39958 PMID:9461425; IEA; IBA

Identifier: GO:0005093
Parent terms: is a GDP-dissociation inhibitor activity
